# TBPL1 (TATA-box binding protein like 1)

Organism: Homo sapiens
Source: ChEA3 tissue library, hematopoietic
Content: genes co-expressed with the factor in samples of this tissue

Co-expressed genes (300):
ASNSP4, TAS2R13, TMSB10P2, RP11-377D9.1, AC136612.1, TP53TG3C, TPRKBP1, OR6B3, RP11-32P22.1, VAMP4, KDM4E, RLIG1, ZSCAN5B, PPFIA3, FKBP4P6, LY6H, RP11-10F11.4, AC003080.4, GATB, PPM1M, RP11-452G18.1, CIBAR1P1, CTD-3193K9.1, EIF4EP5, TUBGCP3,
TPT1P2, ZNF815P, TMEM203, CISD1P1, HMGB1P28, RP11-463H24.1, TP53TG3, SERINC4, MIR1915HG, CEP128, GCNT2, FHL1, ZSWIM9, NPM2, RPL9P28, RPL34P23, EMCN, MFAP3L, CISD1, RP3-347M6.2, RP11-502F1.2, EML6, LL0XNC01-131B10.2, SALL4P2, RAB9AP4,
RP4-570O12.2, BORCS7, RFT1, AC092570.1, RPL7AP73, SETP8, POLR2H, DCTN5, AC083862.6, MTATP6P25, RP11-762I7.5, ZER1, XPNPEP1, TUBB8, RNF14, TUBB3P1, ASNSP1, WDR55, COX7A2L, FTH1P21, RARRES2, CUL7, TECPR2, AC068657.2, RP11-104C4.2,
NRM, SLC40A1, AC069213.4, AC008753.3, RP11-1305N21.3, RP11-83M16.1, UBTFL11, RTL8B, CCNT1, LMF1, SENP8, SNX19P1, DROSHA, TP53TG3D, GABRA1, IGFL1, AC092610.12, ZNF663P, RP11-7G12.1, FEM1A, MRPS22, RPL7AP14, MRFAP1, HNRNPA1P44, ABCG2,
SERBP1P1, RP11-62H7.2, COX15, KARS1, CH17-124M20.1, RPS10P14, RPL35P4, RP11-259P15.1, RPL17P43, ETAA1, FTH1P1, RPL35AP21, SLC5A2, RPS20P35, CA5BP1, RP11-113D6.10, THAP3, RP11-405A12.1, IRGC, AC007229.3, RP11-66N11.6, RPL34P34, RP11-218F4.2, RPL7P1, SORD2P,
DHX29, RP1-136J15.5, LMOD2, PCGF5, CTB-79E8.3, HBBP1, RPL35P1, RP1-72A23.3, FAHD2CP, SDHDP1, TMEM229B, HMGB1P26, UQCR10, ELOF1, TBC1D22B, MYL4, RP11-553N16.1, GFM1, VAV3, TBL1X, ANAPC11, RPL4P1, OR6R2P, TMEM14B, CR1L,
MPPE1, BAG1, RP11-64K12.1, SRRM1P3, CTD-2090I13.3, RP11-134E15.2, BLVRB, ZNF717, COPS5, ATP6V1G1, NUP50, PPCS, EEF1A1P2, TPRKB, RPL21P71, SLU7, MKKS, ZNF891, ASCC2, ZNF578, GNG5P3, UPF2, AC020983.5, FHL2, DENND4A,
PHF7, HYLS1, NUDT1, NDUFB6, COXFA4, RAB9A, CATSPERQ, PPP3CC, TMA7, SCG5, RP11-796G6.1, ORAI3, RP11-10G12.1, NUDT18, AHSP, C6orf89, HMBS, RP11-580J4.1, MOCS2, RPL21P131, SNRPG, AUP1, RPS17P2, PRDX2, ASNS,
GYPB, RP11-244J10.1, SLC16A6, GATA1, LYSMD1, RP11-457M11.6, SELENOK, RP11-270C12.3, POMP, OR52A1, RP1-182O16.1, ALAS2, BPGM, HBG1, VMA21, TASOR, SMIM15, OR7E59P, GMPR, NPM1P46, ERICH1, PDCD10, NAA20, PPP1R11, NDUFA1,
NDUFB8, RBM4B, SERBP1P5, CTD-2158P22.1, SELENBP1, SSX2IP, RP11-40C6.2, PSAPL1, PSMB6, UQCRQ, FECH, DNAJC18, ARHGEF35, BEND3, UBAC1, HBQ1, GYPA, RP11-131K17.1, TMOD1, RP11-613M10.9, UQCC2, CASP10, RPS23P6, TSPAN5, HBD,
RHCE, TPSP2, RPL34P18, ATP5MG, RFESD, TEDDM1, RHAG, RPL36AP43, RPL5P17, CMBL, PPIAP21, SPCS2, COX7A2, SF3B6, SORD, DPM2, DUTP1, MTCO3P13, RP11-889L3.4, ATP5IF1, ZC3H15, PPP1R12A, RP4-575N6.2, H3P16, HOMER1,
BRIX1, PRR34, RP11-829H16.2, SOD1, LAMTOR2, SNCA, AP3S1, NPM1P8, RPS18P6, ATP5MJ, IFIT1B, AHI1, SLC25A37, PCDHGB8P, AP000568.2, ELOB, PDZK1IP1, PAGE1, ATP5F1E, VCF1, RP11-7D5.2, TENT5C, RP11-74B21.1, COX11, BUD31
